# musk

Organism: Homo sapiens
Source: Harmonizome dataset GeneRIF Biological Term Annotations
Set type: biological term
Association: gene-biological term associations from literature-supported statements describing functions of genes
Measurement: association by literature curation

muscle, skeletal, receptor tyrosine kinase. This gene encodes a muscle-specific tyrosine kinase receptor. The encoded protein may play a role in clustering of the acetylcholine receptor in the postsynaptic neuromuscular junction. Mutations in this gene have been associated with congenital myasthenic syndrome. Alternatively spliced transcript variants have been described.[provided by RefSeq, Oct 2009] (NCBI Entrez Gene Database, 4593)

Genes (6):
- AGRN (agrin)
- COLQ (collagen like tail subunit of asymmetric acetylcholinesterase)
- DOK7 (docking protein 7)
- LRP4 (LDL receptor related protein 4)
- MUSK (muscle associated receptor tyrosine kinase)
- SHC4 (SHC adaptor protein 4)
